glutathione metabolic process
Bos taurus, Gene Ontology annotations

The chemical reactions and pathways involving glutathione, the tripeptide glutamylcysteinylglycine, which acts as a coenzyme for some enzymes and as an antioxidant in the protection of sulfhydryl groups in enzymes and other proteins; it has a specific role in the reduction of hydrogen peroxide (H2O2) and oxidized ascorbate, and it participates in the gamma-glutamyl cycle.

Identifier: GO:0006749
Synonyms: glutathione metabolism
Parent terms: is a modified amino acid metabolic process; is a sulfur compound metabolic process
Child terms with annotated genes: glutathione biosynthetic process (5); glutathione catabolic process (7)
Aspect: biological process
Evidence codes: IBA biological aspect of ancestor; IDA direct assay; IEA electronic annotation; ISS sequence or structural similarity

Genes annotated directly (11):
- ETHE1 (ETHE1 persulfide dioxygenase): involved in, IEA; ISS; IBA
- GSTA1 (glutathione S-transferase alpha 1): involved in, ISS; IBA
- GSR (glutathione-disulfide reductase): involved in, IEA; IBA
- GSTA4 (glutathione S-transferase alpha 4): involved in, ISS; IBA
- LOC281806 (glutathione S-transferase pi 1): involved in, IBA; IEA
- GSTO2 (glutathione S-transferase omega 2): involved in, IBA; IEA
- GSTA2 (glutathione S-transferase alpha 2): involved in, ISS; IBA
- MMACHC (metabolism of cobalamin associated C): involved in, IEA; ISS
- GSTT1 (glutathione S-transferase theta 1): involved in, IBA; IEA
- SOD1 (superoxide dismutase 1): involved in, ISS
- GPX1 (glutathione peroxidase 1): involved in, IDA PMID:23507046; IBA; IEA

Genes annotated directly: involved in, IEA (9):
NIT1, GGT7, LOC783879, GSTK1, GGT6, LOC785216, GSTT2, G6PD, GGT1

Genes annotated directly: involved in, IBA (6):
LOC100295687, HPGDS, HAGH, GSTA5, GSTT4, LOC327709

Further genes annotated to more specific terms (9):
- GSS (glutathione synthetase)
- CHAC1 (ChaC glutathione specific gamma-glutamylcyclotransferase 1)
- GCLC (glutamate-cysteine ligase catalytic subunit)
- GCLM (glutamate-cysteine ligase modifier subunit)
- SLC1A1 (solute carrier family 1 member 1)
- DPEP1 (dipeptidase 1)
- GGT5 (gamma-glutamyltransferase 5)
- OPLAH (5-oxoprolinase, ATP-hydrolysing)
- CHAC2 (ChaC glutathione specific gamma-glutamylcyclotransferase 2)
